negative regulation of dauer larval development (GO:0061067)
Caenorhabditis elegans, WormEnrichr library Coexpression Predicted GO Biological Process 2018

Set type: genes predicted for the term from their co-expression with genes already linked to it

Genes (200):
sad-1 unc-13 cal-4 K09E9.4 mef-2 plx-2 ida-1 atgp-1 dop-2 tpa-1 egl-19 ptp-3 ckk-1 jnk-1 unc-14 eat-4 jac-1 mec-4 soc-2 che-3 dlk-1 par-1 lgc-39 npr-28 gar-2
unc-49 unc-80 gbb-2 nlg-1 madd-4 acy-1 pdfr-1 tag-180 lin-18 lgc-50 glr-5 sem-4 npr-27 kin-29 unc-68 mgl-2 kcnl-2 snt-4 unc-73 bug-1 exc-7 daf-5 unc-53 cdka-1 cpna-5
unc-64 mec-7 slo-2 flp-13 nep-2 unc-77 trk-1 F21D12.3 gpa-7 apa-2 acy-2 gpcp-1 dop-5 ncx-4 rimb-1 rab-3 mec-18 flp-7 jph-1 gap-1 snet-1 sma-9 madd-2 nlp-1 tax-6
daf-4 flp-18 mrp-1 slo-1 sbt-1 egl-44 clip-1 pde-3 dop-3 syg-1 gar-1 pde-6 olrn-1 zoo-1 npr-16 lin-59 nkb-1 daf-7 tyra-3 aex-3 mec-1 hda-4 unc-32 unc-10 tbc-8
madf-9 lin-14 exp-1 hlh-30 rga-6 flp-1 B0198.3 aat-5 egl-8 unc-79 lgc-58 rbf-1 unc-44 saeg-1 rig-6 twk-17 unc-43 ist-1 cab-1 ser-3 unc-58 kin-1 mgl-3 unc-25 unc-16
cha-1 lgc-56 unc-9 egl-10 ace-2 kvs-1 klu-1 gnrr-4 klu-2 cfi-1 ckr-2 ceh-18 unc-41 gbb-1 frm-3 grk-2 plc-1 unc-104 tmc-1 qui-1 unc-2 egl-2 camt-1 tub-2 dop-1
ccb-1 cmk-1 flp-12 hif-1 unc-51 pde-1 marc-5 unc-18 che-12 unc-36 let-756 pde-4 cca-1 glr-1 scd-2 unc-103 npr-18 lad-2 dgk-1 rpm-1 daf-37 trp-2 cccp-1 dyc-1 dyn-1
ncr-1 lin-2 tbc-16 lron-14 twnk-1 syd-1 mca-3 unc-7 dep-1 F10E7.9 nca-2 kcc-2 flp-9 glc-3 kin-2 ubc-17 gsa-1 acy-3 amt-3 tom-1 zfh-2 egl-21 nlp-14 abts-3 ptl-1
